Gene set: abnormal brain ependyma motile cilium morphology
Species: Mus musculus (genes given as human orthologs)
Database: Harmonizome dataset MPO Gene-Phenotype Associations
Description: any structural anomaly of the tiny, motile hair-like projections from the epithelial cells that line the ventricles in the brain, which beat in concert and to move cerebrospinal fluid (Mammalian Phenotype Ontology, MP_0011056)
Link: http://www.informatics.jax.org/searches/Phat.cgi?id=MP:0011056
Set type: phenotype
Association: gene-phenotype associations from phenotyping studies of knockout mice
Measurement: association by various assays depending on phenotype

Genes (10):
- ARL6 (ARF like GTPase 6)
- COL18A1 (collagen type XVIII alpha 1 chain)
- DNAAF2 (dynein axonemal assembly factor 2)
- FOXJ1 (forkhead box J1)
- HYDIN (HYDIN axonemal central pair apparatus protein)
- KIF19 (kinesin family member 19)
- PFDN5 (prefoldin subunit 5)
- RFX4 (regulatory factor X4)
- TMEM67 (transmembrane protein 67)
- ULK4 (unc-51 like kinase 4)
